Gene group: EGF-CFC family
Species: Homo sapiens
Database: HGNC gene groups
Description: The family of EGF-CFC proteins got its name from a conserved domain, composed of an EGF-like motif and a novel CFC sequence, first identified in mouse Cripto, frog FRL-1, and mouse Cryptic/Cfc1. The EGF-CFC domain that mediates binding to the Type I receptor and Nodal protein. These; proteins also contain a signal peptide that mediates protein secretion and a glycosylphosphatidylinositol-anchor signal sequence (GPI) that mediates membrane anchoring. EGF-CFC proteins enhance Nodal binding to Type I/II receptors, which is required for phosphorylation of Smad2 and activation of the Nodal signaling pathway. References: PMID:40536408.
Identifier: HGNC group 3658

Members (4):
- CRIPTO3 (cripto, EGF-CFC family member 3)
- CRIPTO (cripto, EGF-CFC family member)
- CFC1B (cryptic, EGF-CFC family member 1B)
- CFC1 (cryptic, EGF-CFC family member 1)
